Tbp (TATA box binding protein) (part 4 of 4)
Mus musculus, TFLink, small- and large-scale evidence

Targets, continued:
Ncapg Il10ra Nasp Efna4 Mrps21 Ocrl Il3ra Eif2a Tubb4b Ccdc57 Idh1 Fmr1 Tgfb2 Rab26 Cbfa2t2 Ezhip Bap1 Ndufaf6 Clcnka Batf3 Ckap5 Ttpa Mapkbp1 Nqo1 Sh2b3
Osbpl1a Cdkn3 Ttc29 Gpr39 Sar1a Thnsl1 Ankrd26 Pacc1 Col12a1 Cttn Esf1 Prc1 Cyp2c70 Tmem109 Mmp21 Ccl2 Eif2s1 Mis18bp1 Cldn23 Nudt12 Nup35 Zfp872 Slc37a2 Gapvd1 Tubb6
Srfbp1 Nedd9 Araf Tbl1xr1 Anp32a Scfd1 Etfb Gpx8 Adgrd1 Bloc1s1 Socs1 Uros Zfhx4 Adat1 Ccdc150 Cfap97 Zfp729b Ric3 Tmem14a Ramacl Borcs7 Gpr63 Gm37240 Cnbd2 Ca14
Atp6v1h Zyx Lrrtm3 Map7d3 Manf Zzz3 Exoc8 Rasl11b Olig3 Nsmce3 Cnbp Cers4 Nhlrc1 Dnajc6 Hfm1 Srgap1 Fbxo15 Braf Gcnt2 Cbx8 Ccdc85a Lyzl6 Zfp105 Psmf1 Trim55
Tgfbr2 Piwil2 Rc3h2 Ostc Arhgap8 Crnkl1 2810021J22Rik F12 Rpl38 Aifm3 Dohh Vps13c H2bc22 Klhl25 Ptpre Trav7n-4 Sra1 Itgb8 Zbtb45 Nup107 Hpca Bhlha15 Hspbp1 Ly6g6c P2rx7
Cd40 Parp10 Itgb4 Tmem183a Mocs3 Or14a257 Zfp536 Tprn Mcm6 Gar1 Tubgcp6 Rplp0 Sec61a2 Mov10l1 Ighv3-6 Hmg20a Epn1 Or5k17 Hps3 Cop1 Hmgn2 Krt23 Rabep2 Tfap2c Thtpa
Amigo2 Hcn2 Cyb5b Zfp1007 Khdc4 Tysnd1 Men1 Gin1 Myo9a Wdpcp Brme1 Tshz2 Cd59a Commd4 Slc44a1 Acat2 Camk2b Adamts6 Surf6 Slc25a54 Nbea Pih1d1 Clcn4 Ackr5 4931429L15Rik
Ppp1r15a Foxb1 Vps11 Pofut4 Fbxw17 Oplah Add3 Tmem44 Tceal3 Or1l8 Ldah Cage1 Tex10 Rxfp1 Cdkal1 Abcc2 Fahd2a Pcdhga9 Atxn2l Cmpk2 Dll4 Pogk Chd1l Sema4c Sesn2
Cacna1h Atl2 Prkcsh Fam169b Naa80 Mn1 Pdcd11 Vmn2r8 Mpg Psmd10 Rhpn1 Prss12 Zfp62 Tesmin Scpep1 U2af2 Lca5 Sack1h Tcaf1 Pphln1 Fibp Siah3 Sp6 Nek1 Rint1
Ccdc77 Clec4a1 Ubr5 Lrrc74b Kdsr Boc Nmnat3 Ephb4 Tmt1b Kirrel3 Isg20l2 Oc90 Lyzl1 Plscr4 Nat10 Csrnp1 Ints6l Crabp1 Map2k5 Herc3 Itpkb 2200002J24Rik Rpl12 Gripap1 Card19
Keap1 Samd10 Camkv Tmem128 Tac4 Krt1 Sertad2 Sptlc1 Saa3 Leprotl1 Ythdc1 Macroh2a2 Cox5b-ps Ephb6 Msantd1 Acp7 Ndufa6 Arfgap3 Tab1 Dnaaf10 Tfrc Asph Fam162a Dcaf8 Klhl33
E130114P18Rik Dipk1a Ten1 Myh10 Kif1c Gas2 Slc2a3 Ddost Rbm20 Tmem35b Rif1 Tmem164 Dgat1 Ifitm6 Arid5a Nemp2 Pdlim5 Arhgap11a Stap1 Birc5 Sec63 Golph3 Gm4841 Lurap1 Nop10
Sec61b Syt7 Myorg Cav1 Them4 Shroom4 Grn F13a1 Kiaa0895 Mkks Smim40 Kbtbd7 Hspa4 Tek Or13c7b 9030624G23Rik Spata6 Zfp799 Cog8 Aass Ncln Emcn Ankdd1b Ube2d1 Esyt3
Rpl36a Hsf2 Zfp639 Runx2 Lypd9 Slc22a4 Coro1b Sppl2c Dact2 Nrxn3 Gabpb2 Hexim2 Pals2 Art4 Map10 Glrx2 Dlx3 Cntnap5c Mrpl55 Ripk4 Cops3 Dync1h1 Synpo2 Thoc3 Rbbp6
Macrod1 Vamp1 Pcdh7 Glt8d2 Eva1c Mapk1ip1 Abt1 Bop1 Tnfaip8 Hpn Rpn2 Pnn C730034F03Rik Slc38a11 Med26 Uckl1 Nadk Ubqln1 Atad1 Lasp1 Clcn5 Bbs1 Naa35 Col19a1 Tmco5a
Dhfr Gstm3 Asb8 Rapgef1 Samd13 Golga7 Pagr1b Asphd2 Kyat3 Hepacam2 Fam124b Gipc1 Rab3d Rbbp4 Nucb2 Rasa4 Fcsk Chchd4 Muc1 Cep250 Mrgpre Fbxl18 Serpina3j Irak1 Cgnl1
Dnajc4 Triap1 Tvp23a Fam50a Rab35 Unc13d Camk1g Pald1 Fbxw7 Prom1 Ceacam2 Naa38 Mvp Numb Efna5 Rbm18 Slc19a1 Arhgap9 Or51f5 Ms4a6d Saysd1 Tmem232 Zfp935 Xrn2 Ndrg1
Scx Lrfn2 Efnb2 Efhc2 Cfap299 Sdc1 C2cd4a Sf3b2 Tmed8 Cdkn1b Cachd1 Isca1 Asl Rigi Cab39 Ankrd13d Rbks Ropn1l Cd200r1 Mettl6 Ruvbl1 Rpl8 Borcs8 Apmap Mybbp1a
Clec1b Slc6a20a Psmg3 Gm4884 Jph4 Stac2 Efcc1 Coq8a Lgals3bp Tlcd1 Marchf1 Gml Ccnd2 Ddx55 Ric8a Cnr1 Ptger4 Mad1l1 Cinp Crygn Lama1 Bst2 Six3 Tmem132a Elof1
Wif1 Ticam1 Ttc19 Dhps Slc6a7 Tagln2 Tmem260 Leng1 Tbc1d24 Ccna1 Usp45 Gm17349 Iqub Tmco2 Nfatc2ip Guk1 Chmp3 3110001I22Rik Ercc6l2 Plce1 Mcm10 Tars2 Cps1 Tas2r107 Snx13
Slc38a2 Carm1 Dpp9 Atrx Incenp Mex3c Ppp4r2 Foxn2 Prol1 Jakmip2 Slc2a9 Kel Zfp947 Slc18a2 Parvb Slco3a1 Tmx2 Dpep3 Esrrb Bicdl2 Slc25a45 Myd88 Krtap19-4 Fmo3 Ccl11
Palm3 Cimip3 Parn Mycl Lrrc63 Tbce Rnasek Fam199x Col6a2 Frmd4a Coq3 Ngf Isyna1 Rps25 Pgr Atrip Kmt5a Trabd2b Sgca Mmp28 Bloc1s6 Fam163a Pigm Smyd5 Uncx
Dcaf10 Sap30l Zfp771 Susd5 Zfp3 Rnase4 Stimate Ulk1 Rwdd2a Scly Pex1 Ak5 Abcf3 Tmem59 Lmo2 Nek6 Zfp456 Slc4a9 Mrm3 Llgl2 Tnnt1 Amhr2 Tubg2 Otud5 Cars1
Jag1 Gdf6 Frs2 Hbq1b Bst1 Krt8 Rnaset2b Paf1 Eif3c Mrpl23 Plod3 Usf2 Gm26620 Art5 Trp73 Lars2 Rcan1 C6 Zfp689 Iffo1 Myo1e Vps29 Capsl Mrpl22 Plin2
Aspg Os9 Cdca5 Runx3 Rab12 Zfp442 Zfp874a Scrib Nhsl1 Cc2d2a Stt3a Dyrk4 Dcaf15 Cracdl Gpr84 Lcp2 Adgrb1 Hsdl2 Gm10406 Ccdc43 Slc4a2 1700056E22Rik Ddx51 2200002D01Rik Cct4
Psmg2 Spata20 Tfb1m Ptbp2 Trim7 Lpcat4 Tmem158 Wdr4 Lhx2 Ecsit Lmf1 Dnajb6 Zfp277 Polb Nkain3 Bub1b Lmna AY074887 Mrps27 Ing2 Mmaa Ociad1 Slc9a7 Plpp7 Ttc7b
Myl6 Clec18a Pot1a Catsperd Hfe Hormad1 Lnpk Cpa1 Bri3bp Cxcl5 Il20rb Sdr9c7 Nsmf Mrps31 Cwh43 Cd300c2 Med12 Akirin1 Rnpep Tigd3 Ogfod1 Emc3 AF366264 Upb1 Rab11fip3
Sash3 Kif1b Ptpn11 Ehhadh Mafb 1810024B03Rik Cd6 Lamp2 Tmem14c Nfatc3 Anapc5 Trpm7 Erlin1 Gcm1 Fbxo42 AA986860 Pcid2 Ipmk Ghdc Slco6d1 Cfap70 Trap1 Akr1c19 Irgq Cdh18
Tspan5 Pkn2 Fam131a Gde1 Zfp386 Acot9 Gadl1 Ppp1r12a Ccdc39 Cited1 Fbxl21 Noto Zswim1 R3hdm2 B630019K06Rik Ago4 Mmel1 Abca17 Rab33a Derl2 Fam149b Acd Tbr1 Slc5a5 Hgs
F11 Rad51 Gm266 Ltb Acvr1c Creb3l3 Ddx10 Aire Vps13a Epb41l5 Igf2bp3 Ppfia3 Atp5f1c Rnf157 Rnf115 Ccdc167 Stxbp1 Or5an1c Ror2 Slco4c1 Nif3l1 Ice1 Hectd3 Cbln1 Rgs3
Rph3a Tas1r1 Ccdc73 Mvb12b Emc7 Htra1 Mylip Akap3 Rc3h1 Mup3 Gm11111 Commd1b Banf1 Slc26a1 Rnf144a B4galt5 Fgl1 Pfdn5 Osbpl2 H2-M2 Anxa11 Ino80c Igfbp7 Flad1 Dcaf7
Unc45a Klf11 Smarcc2 Ankrd24 Exoc3l Six6 Smg6 Cap1 Rabggtb Ppm1d Ripor2 Fcho1 Mfsd6 F8 Jak3 Zfp608 Slc12a5 Nptxr Ripk2 Gm20431 C1d Dab1 Pip4k2a Lsm6 Cspg4
Rabgap1l Rbm43 Artn Rassf9 Mrpl33 Jarid2 Tmem70 Tube1 P2rx1 Lrrc61 Slit2 Krtap2-22 Wdr73 Gbp2 Tfg AF067061 Kif21a Epha2 Otop2 Celf5 Ttc9 Adamts13 Msi1 Foxn4 Dok3
Cutc Tdrd12 Birc3 Gm21981 Tnnt2 Arl3 Cdk4 Dsn1 Kmt2a Zfp764 Septin10 Taf12 Tox4 Slc16a3 Mrpl28 Nhej1 Umad1 Dnah17 Tmcc1 Mcm8 Scoc Stk31 Cfap144 Myh6 Creld1
Dnajc8 Ebi3 Pgm2 Vps8 Ribc1 A930004D18Rik Rasgrp4 Prkce Pdcd2l Lyset Gpr68 Fmo4 Zmat5 Cideb Clpp Tmem41a Ccny Pxmp4 Med10 Sec14l4 Ccdc198 Gdf10 Wsb2 Ak8 Tll2
Icam1 Eci2 Ankle1 Aspn Tm9sf2 Fxr1 Ptpru Zfp825 Rasgrf2 Cdc42se2 Tns4 Spag6 Col4a1 Xrcc2 Vps16 Faim Las1l Tmem210 Sh3yl1 Fbxo47 Zranb3 Spata19 Popdc3 Orai3 Casz1
Cpne1 Adam34l Inpp5a Unc5b Poc1a Cnr2 Pomgnt1 Zfand5 Parvg Spint4 Nelfb Slc7a10 Sap30bp Uchl3 2700049A03Rik Epcam Golga5 Shpk Gm8108 Zfp414 Kcnq4 Matn2 Lbhd1 B3galt1 Kcng3
Sin3b Rrp36 Cat E2f7 Egfr Rab32 Kif2a Taf4 Samsn1 Cyp27b1 Steap1 Gpc5 Sgk1 Ifna14 Il2 Anxa3 Nomo1 Mrpl20 Epha7 Pdzd11 Cebpd Cnp Hspb1 Mdh1 Atp8b1
Wnt10b Tmem258 Spry4 Med20 Eif3k Foxe1 1700018B08Rik Glipr2 Capstert Ubr3 Tnfsf12 Eif3h Anxa2 Atf2 Papss1 Zscan20 Gimap5 1810010H24Rik Gm5134 Prkar2b Ly6c1 Tex47 Eprs1 2210418O10Rik Hspb3
Pnpla3 Creb3 Mrpl40 Sec61a1 Slc35a5 Vps52 Kif3c Epop Nsfl1c Arl11 Cdca7l Cenpb Has2 Pcdhga1 Ppp1r21 Usp34 Fzd6 Itm2b Dnajc15 Tcn2 Mllt3 Pofut2 Slc15a2 Erich1 Cops6
Camsap3 Wdr83 Uprt Mdh2 Cdca3 Afap1l1 Yrdc Syngap1 Traf3ip3 Lpin2 Sdha Gm19684 Zfx Ankrd11 Rnf146 Cda Ppox Gpr137c 2810408A11Rik Net1 Ube2q2 Oas1h Kif13b Dnttip2 Chordc1
Josd1 Rbm38 Uba3 Zbtb6 Mroh6 Zfp846 Rgl2 Foxl1 Gm4861 Ralbp1 Arap3 Hacl2 Mbtps1 Or51f1e Plekhm3 Hspg2 Hax1 Ptprb Fbxl14 Tmem203 Ddb1 Noxo1 Cdon Atad5 Lrp1
Spp2 Rnf10 Bbs7 Zfp709 Zfp114 Izumo2 P2ry14 Thyn1 Fgb Ears2 Zbtb2 Cep97 Pacs2 Vnn3 Fndc5 Ndn Tmed9 Bscl2 Dennd2d Btbd19 A530016L24Rik Bacc1 Pramel13 Sox15 Pdlim3
Tcp1 Fbxl19 Tmem94 Actr5 Csnk2a1 Cyp2a22 Akap1 Mkx Snap25 Ptcd3 Fbxl7 Ptp4a2 Ccnb1 Spdya Iglj2 Gpa33 Kntc1 Map4k5 Rflna Bcar3 Bpifb3 Slc30a3 Nbeal2 Pipox Ier5l
Klhdc2 Coa4 Slc25a32 Bet1l Dnajc14 Rbm12b2 Wnt10a Fkbp2 Fam229a Sir2l1 Snrpd2 Spsb2 Rrp8 Cpz Soat1 Cbr1b Cemip Ccdc106 Casp8 H2bc18 Gpbp1l1 Ciao1 Tcf12 3425401B19Rik Arsi
Gm28305 Tnfrsf19 Sdc4 Dmtn Fzd2 Sspo Nr2f1 Hars2 Galnt11 Pacsin3 Cant1 Zfp691 Ndufs5 Pfdn1 Nrip3 Prmt7 Abce1 Cit Lmo7 Prdx6 4930455H04Rik Arhgap32 Rflnb Cyp2w1 Prss36
Tspan3 Lbp Atrnl1 Gcsh Abcb8 Stxbp2 Rab37 Slc25a53 Aldh1a1 Rgs7bp Aptx Atraid Eef1akmt4 Ogfod2 Cdh10 Bbox1 Bcl2l14 Lrrk1 Rfx3 Gm26938 Cdpf1 Tfap4 Naaa Plekha2 Myo5b
Or12d13 Dcun1d3 Mageb3 Pxmp2 Prr36 Syndig1 Tnfsf8 Pif1 Zbtb22 Itgbl1 Copz1 Rft1 Lrrc37 H2-Ob Fndc4 Ap3d1 Rad1 Tmem106a Gm21954 Scp2 Pmm2 Eif2ak3 Selenoh Zfp839 Orc1
Zfp948 Tex46 Zfyve9 Ccdc158 A630076J17Rik Cep85 Myo10 Smim5 Timd2 Tmem271rt Id2 Sdhd H2ac20 Nsmce2 Mad2l1bp Tle5 Dpys Casd1 Phyhip Foxb2 Tmprss12 Tnfrsf11a Mypop Gm29394 Arl5a
Ces1b Dync1li1 Pcdhgc4 Ripply1 Zbtb16 Cd80 Inhbe Lrrc1 Klhl29 Zp3 Entpd1 Pik3ap1 Ccng1 Pcnx1 Ints14 Stap2 Nap1l3 Zfp708 Ddt Dsel Cdkn1c Stat6 Tmem74 Ptgir Epb41l2
Tspan33 Emx2 Naa10 Gnpat Oxtr Fam89b Hsd17b4 B430305J03Rik Phpt1 Lrch1 Dipk2a Gm26741 Ifi27l2a Dop1a Ap1m2 Prepl Zfp568 Cenpq Zfp329 D830039M14Rik Ctnnbip1 Spag9 Slc66a2 Ttc27 Foxred1
Zfp148 Ncam1 Ebf2 Setd2 Wnk2 Tnfrsf23 Plau Aldh16a1 Psma6 Erg28 1110004F10Rik Ubp1 Uqcc4 Pctp Ncf2 Zfp326 Echdc1 Cemip2 Mapk7 Asb10 Stradb Prkg1 Hspa2 Kat6a Pnkp
Ankrd39 Kazn Hpd Lrrc25 Zbed3 Myadml2 Fblim1 Tbrg4 Ctif Six5 Atox1 Ndufa12 Rsl1 Prkci Zfp367 Pot1b Adgre5 Hacl1 Chpf2 Ppp2r1a Carinh Siral2 Bbs10 Rasa3 Ciapin1
9030612E09Rik Arap2 Polr2m Fga Fzd3 Sfxn1 Alkal2 Sp5 Tamalin Uba52 Letmd1 Npas4 Limk2 Mlph Or13a27 Parp12 Lias Rnf26 Cep290 Csdc2 Rptor Pet117 Igf2bp2 Tom1l1 Fgd2
Pcbd2 Cobll1 Fxyd6 Ctr9 Fip1l1 Zfp286 Plxna2 Tmco4 Mpzl2 Oscar Rhpn2 Erich2 Mark1 Rbm4b Eogt Tbc1d10a Copb2 Crim1 Trp53inp1 Ankrd60 Tmem179b Zmiz1 Zfyve19 Gal Nosip
Bbs5 Slc60a2a Chd3 H2-Q1 Rabl2 Msx1 Nr5a2 Gjc2 Tlr1 Thbd Zfp575 Dapk3 Hk2 Cfi Mrpl14 Timm44 Ocm Tmprss6 Edn2 Pdpr Or6f2 Prkcq Trex1 Ddx3y Dusp19
Exoc4 Cep104 Ormdl2 Ak3 Tm9sf3 Parm1 Col9a2 Rangrf Tle6 Kcnk3 Zfp868 Epb41l1 Hs3st3a1 Cldn11 Npy4r Irf8 Smc2 Npff Mau2 Atxn7l3b Mal Pgam2 Setd3 Dennd6a Mtcp1
Zscan2 Hnrnpc Plxdc2 Cep70 Pex13 Yju2b Mypn Anapc13 Coro2a Zfp444 Adgrb3 Dpm3 Nemp1 A830005F24Rik Tpm2 Rpp21 Fam186a 2210016L21Rik Siglec5 Drc11l Ehbp1 Atp8b3 Ercc3 Hcfc2 Opcml
Zfp953 Trim30d Carmil1 Mreg Med30 Prr14l Myh9 Sod3 H2-Eb2 Psmc5 Gabrg2 Pkd1l3 Adgrb2 Or2y1 Itih1 Drap1 Tpd52l1 Aurkaip1 Cd276 Usp25 Exoc6 Sms Osbpl9 Gga2 Mindy1
Tff3 Eif2ak4 Ndufa5 Ptcd1 Arrdc3 Nup62cl Hoxd3 Mycn Ptms Ang Atp5f1a Tcf3 Rgs5 Cyp4f18 Tmem116 Sdcbp Rnps1 Neil1 Tspan32 Rrn3 Gpat4 Tnc Cdk1 Tubg1 Mta3
Arpc1b Dclre1a Tmem150c Nudt13 Cdc42ep2 Daam1 Rps21 Fat1 Aknad1 Cracr2b Arhgap10 Rnf166 Med27 Mlip Il21r Ppm1j Rgma Mybpc1 Lrguk Abca7 Atxn7l2 Smap2 Cep43 Ilrun Trip10
Cd81 Fah Dars1 Zfp821 Pygo2 Gfra2 Tmem107 Camk2d Pvalb Syk Lpxn Gskip Ripor1 Rps6kl1 Asxl2 Adam9 Zfp275 Pum2 Kctd6 Zfp7 Dusp3 Strip1 Rfxank Nhs Gabarapl1
Socs4 Acsl3 Bmal1 Actr3 Adamts19 Smarcd2 Traf4 Fbf1 Gmnn Orc6 Serpinc1 Nsdhl 1700001O22Rik Dgke Lpin1 Cd83 Slc22a12 Msn Tusc2 Mtx2 Csrp1 Zfp383 Inhbc Pkp4 Znhit6
Ttc4 Lrig3 Aopep Foxp2 Hmg20b Dna2 Calm2 Rsph6a Crbn Zfp90 Uggt1 Supt20 Trmt10c Rab5a Rrp1b Mrpl27 Snx18 Satb1 Magt1 Mpst Dapk2 Ngef Zfp982 H2-T13 Pcdhgb2
Nradd Zbtb14 Msrb1 Slc25a46 Gm28053 Usp27x Itk Sfxn5 Zfp280b Ctxnd1 Fam187a Ctf2 Add1 Irak4 Ltf Srsf3 Elmo2 Cplx3 Xkr8 Slc39a4 Zfp787 Lefty1 Tfpi Rpl26 Synrg
Tmem141 Zfp472 Cdv3 Cavin1 Bend7 Per1 Strada Spsb1 Clcn7 Zpr1 Frrs1 Flnb Phkb Zfp202 Dcaf5 Nebl Cacna1b Gucy2e Acap3 Fam110d Aldh1a3 Dync2h1 Mttp Cox15 Ephb3
Taco1 Uqcrc1 Man1a Eml5 Prdm5 Zfp820 Tnfsf9 Gm11168 Rab28 Arih2 Akap11 Arl5b 4933427D14Rik Utp11 Esr2 Rmdn2 Adcy6 Tomm70a Taar7a Scg5 AW554918 Lonrf1 Ceacam1 Dgkh Lrrc4c
Col11a2 Tmem131l Cenpt Tspan2 Pik3r5 Krcc1 Gprasp3 Gatad1 Tpm3 Slc7a3 Or6c3b Morc3 Pard3 Aatf Cpne2 Adprm Dleu7 Olfm4 Emilin3 Gm10643 Higd2a Cmc4 Nfasc Mex3b Hspd1
Pkd2 Pip5k1b Ror1 Ssr2 Pigg Ftl1 Lsm14b Klf4 Arfgef3 Fosb Tmem121b Iah1 Appl1 H2-T22 Ston1 Srr Pwwp3a Kpna7 5730522E02Rik Mettl22 Stx17 Slc26a4 Ferry3 Meak7 Srpra
Mrps12 Cdk18 Npm3 Ssmem1 Papola Zfp24 Sinhcaf H2bl1 Nlrp10 Zfp865 Sdc3 Dynlt3 Atp1b2 Chrne Whamm Medag Krtap4-2 Wfdc3 Utp18 Fam220a 9230112D13Rik Sdr42e1 Tmem87a Smim10l2a Pgap4
Cys1 Cox19 Gkap1 Thoc2 Mat2a Pold2 Wdr35 Foxr2 Plxnb3 Wnt3a Mlxip Prr15l Krtap10-27 Tbx10 Tmeff2 Kbtbd11 Spred2 Trim13 Rab11fip5 Ccdc126 Galnt1 Oas2 Supt16 Cryzl1 Tmem51
Sqle Pcgf5 Mafg Zswim7 Mtmr9 Fam43a Cyp1a2 Pus1 S100a2 Rnaseh1 Pla2g4a Slc39a13 Rusf1 Smco2 Dusp21 Camsap2 Spata31d1e Cyp4f16 Asb7 Ccdc89 Spata13 Nol10 Egln1 Fgf7 Ecpas
Gfpt1 Aatk Cep295nl Evx1 Tpd52 Pcbp1 Chchd1 Cd53 Fuom Flywch2 Mms22l N4bp2l1 Elp1 Mcemp1 Gm20479 Eif5a Dtwd2 Slc30a4 Dppa5a Atp5mj Spc25 Cdk5r1 Gprasp2 Dctn1 Palm
Mbd2 Hgf Vwce Kcnq1 Tmsb15l Gnptg Sirpa Bnip3l Phkg1 Rusc2 Dkkl1 Abhd3 Diras2 Pebp1 Uap1l1 Ugt2b5 Vrk1 Mapre1 Esyt2 Capn15 Gabpa Sesn3 Tacc2 Gm10382 Gpam
Serpinf2 Sfrp1 Ppm1h Klhl18 Zfp583 Gm15217 Ido2 Gigyf1 Mindy4 Zfp281 Masp1 Umps Txndc17 Fam135b Sema3f Rfx5 Nfxl1 Pcnt Zscan10 Dock5 Dclk2 Mylk Ccn6 Slc39a10 Acox3
Prkch Tppp3 Cenps Ankrd35 Dtx4 Oasl1 Gnpnat1 Ddah2 Inka1 Gpr20 Pgm1 Yod1 Selenot Tph1 Hoxc8 Gdi2 Vps72 Coro2b Zfp280c Epn2 Socs3 Nalf2 Mcat Rftn2 Mertk
Ttpal Osr2 Or8b50 Siae Tnfaip2 Cadps Fabp3 Pip4k2c Fnbp1l Zc3h12c Pknox1 Mrpl11 Cntn4 Mars1 Ino80b Sned1 Srrd Hspa1a Hapln1 Ephb2 Frem1 Sphk1 Echdc2 Btg2 Acacb
Map3k9 Sumo2 Marchf9 Klhl42 Brd3 Zfp972 Usp19 Garin3 Spata1 Rest Rad23b Rap1a 9330159F19Rik Pcyt1a Prickle2 Ldlrad4 Wdr44 Or4a27 Selenoo Dnm1l Glt1d1 Cdhr1 Sorcs2 Rhbdd1 Alb
Myc Dkc1 Htr6 Col23a1 Map1lc3b BC016579 Sgo2b Traj44 Vps37a Zc3h12a Pitpnc1 Dnase2b Hipk3 Rcor1 Notch1 Jrk Baiap2l2 Ubqln4 Ndufa2 C130050O18Rik Lypd6 Prcp Snip1 Atl1 Zfp580
Prpsap2 Atp6v0b Mettl9 Cbln2 Cavin4 Pdgfb Kmt5c Kctd15 Adrb2 Hsph1 Ark2n Sla2 Slc38a4 Gabrg3 Prss48 Kmt2e Enpep Cyyr1 Cnot4 Aqp9 Ccdc180 Fam8a1 Pank3 Mat1a Tacc1
Ccm2 Nodal Rnf114 Zfp58 Zfp760 Hdac7 Ttc39d Ttll8 Sh3tc1 Ripor3 Ccl1 Mthfsd Stard7 Tubgcp4 Dio1 Dzip1l Pacrgl Lamp1 Hamp Cd19 F830016B08Rik Hc Lemd3 Slc35e4 Tm7sf2
Ltbp1 Zdhhc13 Klhdc4 Qrich1 Tgfbr1 Ccdc34 Spns1 Sertm1 Pin4 Abhd13 Fbxl15 Syt8 Actr1a Prss55 Gorasp2 Tpp1 Nt5m Uqcc2 Maf Spanxn4 Znrf2 Lrrn2 Wdr18 Itprip Dixdc1
Actl7b Parg Lypla1 Ccdc18 Nap1l4 Slc45a3 Klhl7 Samhd1 Snx8 Pdss1 Dhrs3 Spta1 D430041D05Rik Hccs Mmachc Gm42669 Prdx6b Mlst8 Marchf2 Prdm10 Apcs Capn13 Polr1e Nin Tmem119
Ccdc82 Aox3 Slc16a9 Sh2d6 1700025C18Rik Lin7a Anapc2 Wdcp Plcg1 Syce3 2610318N02Rik Dnajc12 Epb41l4a Tiparp Psen2 Mylk2 Hlcs Pold4 Ranbp17 Psmd11 Tgoln1 Akap5 Vcam1 Was Gm10961
Fignl2 Pcsk7 Npepps Hnrnpm Borcs6 Stk40 Fbn2 Fkbp9 Abhd14b Virma Taok3 Xpo6 Rpl24 Rtraf Gbe1 Tmem192 Apcdd1 Pdlim1 Ankrd40 Sh3bp2 Hgh1 Aph1c Enoph1 Adgrl4 Nfkbiz
Cyp2f2 Atg2a Zfp111 Ptprm Coq6 Nfe2l3 Gpr174 Gramd2b Maea Tdrd9 Traj49 Slc10a5 Tpd52l2 Ripply3 Snx14 Kpna4 Dclre1c Dpf2 Ttll11 Plcg2 Gatd3a Gbx1 Zhx1 Cxadr Slc22a7
Pigq Creb5 H2-K1 St6galnac5 Ptbp3 Ccl9 Cfap97d2 Rnf224 Zfp607a Cdc14a Elavl4 Zc3h4 Spock2 Cfhr2 Map9 Hspa12b Txndc15 Bysl Mri1 Slc2a2 Rgs9 Prmt2 Atp5mf Llgl1 Adh5
Pcdhgb1 Taf1c Sft2d1 B230217C12Rik Nedd8 Pmel Stard3 Srsf4 Akr1c6 Calcrl Gm21863 Psmc6 Mog Rraga Pcmtd2 Serpina1e Pafah2 Adgrv1 Prob1 Zfp35 Cdkn2b Cdk13 Myt1 Pmpcb Gabrd
Pgap1 Ext2 Odf1 Camkmt Ctdspl2 Rrh Aktip Tceanc Clk2 Kcnt1 Cd69 Cybb Smc6 Ppef2 Rdh14 Synpo2l Kat8 Gpc4 Sox17 Rdh19 Or5bw2 Irf2bp1 Prr22 Exd2 Gm10840
Sumo3 Nrdc Rab2a Il18bp Tmem138 Hap1 Fez2 Hcrtr1 Gsx2 Naprt Trafd1 Dpysl5 Fam228b Ptk7 Ntn1 Bgn Bcl9l Sycp1 Npc1 Setdb2 Entrep2 Ankef1 Tnrc6b Zfp467 Sgcd
Med17 Gmpr Gpr35 Tom1 Myoz2 Hrk Tprg1l Rhbdd3 Kras Tat Ppp2cb Chchd7 Rex1bd Zfp85 Maml3 Zfp335 Nkx2-2 AI182371 Cops7a Pak2 Pdgfa Igkv18-36 Hnrnpf Mrpl15 Edaradd
Zc3h18 Misp Slc15a1 Syce1 Rab40c A430033K04Rik Plch2 Farsb Ell Lrig1 Gm5447 Mthfd2l P3h4 Armc9 Csmd3 Mutyh Ptprd Ostf1 Mrps35 Prps1l3 Npr2 Bhlhb9 Gng11 Gpsm3 Trmt5
Mr1 Syne3 Utp20 Ccdc13 Ccnt1 Trim67 Rpf1 Misp3 Adam10 Fgd6 Eya3 Ubap1l Lactb2 Cox7a2l Poll H2-DMb1 Mettl3 Sord Lta4h Pcdhb22 Adamts12 Ring1 Gm17535 Zcchc2 Hormad2
Epm2a Elf4 Tnfaip1 Polh Gtpbp2 Sowahb Ddc Cmah Wdr89 Serpinb1c Grk6 Gm20521 Mapda Exosc8 Obscn Col15a1 Zfp593 Gramd1c Hint1 Fabp4 Yy1 Fam184a Fcgr3 Elp3 Gm21983
Phf21b Msi2 Saa4 Atp11c Neu1 Slco5a1 Exoc7 Rab4a Itgb2 Msra Ttc39c Krt42 Usp37 Brd2 Hmga2 Acmsd Ppp1r11 Tmt1a Ppard Upf2 Ifi213 Tcp11x2 Rspry1 Cyp2c23 Esd
Gemin5 Ankk1 Arhgef1 Col28a1 Nadsyn1 Usp28 Dda1 Eapp Atg4d 6030452D12Rik Ubr7 Dusp18 Styx Ubl3 Zfp39 Prss35 Wdr47 Pdzk1ip1 Fam20a Shld2 Mapk8ip3 Orai1 Cdh23 Gm5475 Gpx7
Ifit1 Mettl25 Armc5 Rcan2 Mpped2 Col9a3 Gp1bb Plpp3 Slfn3 Slc35a2 Zfp975 Alas1 Tmem125 Fbxo21 Ubiad1 Ntng2 Ckap4 Taf1 6330409D20Rik Pfkl Psmd7 Selenon Lix1 Hsd11b2 Rexo2
Zfp94 Atxn7l1 Cdk2ap1 Gzmk Luc7l3 Aifm2 Ypel4 Reps2 Col4a5 Lgr4 Cetn2 Zfp46 Ppp1r15b Gm3646 Lrrc51 Sc5d Nat8f4 Grin1 H2ax Nup153 Cyp20a1 Snapc4 Ptchd3 Gm10267 Rragb
Tnfsf14 Rps16 Zfp808 Wdtc1 Trmt44 Dnajc13 Nppc Tjp1 Clk3 Ppil3 Emc8 Col4a3 Ccdc6 Otub1 Efemp1 Plgrkt Shd Lin7b Chodl Spatc1l Def6 Prkar2a Gng8 Tifa Hook3
Lrrc8b Ankrd54 Jkampl Septin9 Usp11 Ralb Golga7b Casp12 Rassf10 Kif5b Iglj3p Pygl Tcaf3 Stfa2l1 Ltv1 Rasl10b Psmc3ip Trmt6 Ercc2 Cltb Lrrc40 Kmt5b Txndc5 Cfl1 Cdr2l
Fndc3b Dnajb5 Spag7 Dpp7 Ep300 Fam98a Uqcc3 Wrap53 Nkiras2 Sema7a Dis3l Atp2a2 Raet1e Wls Unc5cl Slc41a3 Dcaf4 Phf2 Pgp Rab25 Ckm Mc1r Gphr Mrps26 Fzd4
Atf6 Arrb1 Fbl Med31 Mslnl Brinp2 Ahsa2 Adh7 Snd1 Lxn Dhodh L3mbtl3 S100b Mki67 Prnp Acaa2 Kcnn3 Ccnd3 Meis1 Afp Gcc2 Meiob Snrpe Birc7 Ddx11
Mboat2 Gm19426 Exoc2 Bptf Atp2b1 Entpd7 Piezo1 Samtor Iffo2 Clstn2 Senp2 Hydin Trim25 Mzb1 Bloc1s5 Tmem67 Zfp738 Atxn10 Notch4 Pld3 Ankrd52 Il2ra Tmbim6 Il10 Syt5
Zfp677 Rnf133 Cnn3 Dnajb8 Prkaa2 Nt5c1a Mgme1 Cfap58 Scaf8 Psd3 Cox18 Wapl Arhgap30 Gm12830 Myl12b Grin2a Mettl26 Gusb Zfp516 Ntrk2 Abtb3 Gpat3 Adnp2 Pdilt Lrrk2
Tbcd Thoc6 Mis18a Ccr1 Klhl15 Slc38a9 Adgrg2 Tmpo Zfp345 Smc1b Rnd3 Thop1 Prss43 Cngb1 Tkfc Mbnl1 Myadm Arhgef12 Mknk1 Cldn7 Marveld3 Chn2 Polr2c Chac1 Unk
Asb16 Gm10762 Slc13a1 Rdm1 Bicdl1 Pnpla8 Top3a Gfra1 Ca2 Pkhd1l1 Rasgef1a Map6 Deptor Slc9a1 Taf9 Tgtp1 Ints11 Pik3r1 Gpr162 Gata4 Tff1 Vwa5b2 Ms4a19 Cand1 Tgfb1
Oma1 Mtnd1 Sucla2 D330020A13Rik Acrv1 Zfp422 Vwa3b Hps6 Ropn1 Acss3 Chaf1b Ntrk3 Naca H1f9 Usp9x Acbd3 Slc25a30 Cryba4 Apoc4 Barx1 Ephx3 Rnf20 Fabp12 Ergic3 Armc8
Sf3a3 Rad51b Slc16a12 Zbtb41 H2ac13 Trappc2l Vmn1r233 Hinfp Cyp2r1 Akr1cl Zfp711 Snap23 Psap Rbm15b Drg2 Xlr Galns Msc Icam2 Ckmt2 Glra1 Cimap3 Alg14 Mrps11 Arfip1
Lrrc66 Bcdin3d Irf9 Wasl Jsrp1 1700064H15Rik Mtln Tmem129 Cbr1 Lgmn Ifna4 Tmt1a3 Cxcl2 Ocel1 Crtc1 Pim2 Itgb1bp1 Ednrb Hnrnpul1 Azgp1 Prkar1a Gm3411 Tanc2 Scube2 Limd1
Dcakd Radil Dedd Zfp143 Il9r Dhx37 Pou4f1 Lrrc52 Rbck1 Cabcoco1 Ucp3 Ndfip2 Uqcc1 Fbxo31 Txndc9 Gatad2b Rdh11 Aox2 Cenpx Mien1 Maff Hdgfl1 Dnase1 Rbmx2 Galr2
Snrpn Mre11a Insl6 Mcm9 Ppp1r2 Mcrip1 Bpnt2 Fbxl8 Plekho1 Sort1 Ofd1 Kctd21 Gm19345 Jup Ms4a1 Akip1 Phf14 Ssc4d Matcap1 Luc7l Atpaf2 Ntn4 Stum Traf6 Sgip1
Efnb1 Cntnap5a Sugp1 Leprot Slc25a34 Tram1 Nup43 Avp Cutal Snhg11 Dlat Map7 Ackr4 H2bc1 Hectd4 Fbxo45 Gm9955 Rchy1 Senp3 Carns1 Cend1 Chek1 Eef1a1 Alyref2 Dcaf12l1
Mdm4 Osr1 Cerkl Nlgn2 Treml4 Mast1 Frmd6 Prrg2 Nalf1 Praf2 Ehd2 Pabpc1l Zfp963 Wee1 Prl7a2 Daw1 Slc45a4 Tmem243 Elf3 Ppp6r3 Peg12 Glp1r 2610008E11Rik Rps6 Thrap3
Yipf3 Slc25a31 Prpf3 Rgs22 Ccnk Aebp1 Ndufb6 Hic1 Cldn6 Nt5e Cyct Hoxa5 Zfp961 Dpp8 Tnrc6a Commd2 Rela Sack1g Otos Pnpla7 Ptpn20 Apln Spata31f3 Dalrd3 Paip2
Dhrs4 Klk11 Tsen34 Mtif2 Vsnl1 Wfdc2 Ndrg2 Itpa Rpf2 Pum1 Rps18 Tcf7 Fhod3 Mme Ascc3 Snrnp25 Fam114a2 Dnajb2 Klf9 Cd2ap Ighj2 Garnl3 Large1 Tmem237 Fam151b
Fli1 Prodh Lmbrd2 Dnaaf11 Dtwd1 Rspo2 Upk2 Serpinb5 Spata9 Zbtb49 Mei4 Pced1a N4bp2 Flt3l Iqce Sccpdh Ifitm5 Ppie Asf1b Gps1 Kcnj11 Mal2 Chkb Gal3st3 Col4a4
Cenpo Pum3 Slain1 Negr1 Mtg2 Gnl3l Apc2 Bbs9 Chmp4c Zmat2 Ubash3a Tmem37 Hspbap1 Dennd11 Pear1 Slc17a2 Rhcg Eif4e3 Dcun1d5 Gon7 Rac2 Trappc4 Serpina3k Prx Glis3
Rasl11a Kctd5 Mtfmt Dicer1 Syap1 Slc11a1 Tkt Cacna1c Timp3 Gm17545 Tfpi2 Cfl2 Ttll10 Stx2 Spata16 Rab29 Zfp459 Pex7 Ighd1-1 Nudt6 Tmem221 Gpr165 Spmip1 Dus4l Slc60a2b
Hdgfl2 Nupr1 Slc25a39 Dnah6 Rbsn Hycc1 Zfp474 Gstm6 Cngb3 Patz1 Vim Amph Mettl21c Mark4 Zdhhc7 Slc35d2 Exo5 Calcoco2 Osgin1 Mcts2 Nln Ttc7 Plvap Gm9922 Pigu
Shf Kcne2 Nrxn2 Pigl Znhit3 Ak1 Wdr11 Spata7 Ankrd10 Smim3 Ankrd13b Ccdc3 Taok2 Gm49342 Slc4a7 Mtdh Xntrpc Ccdc93 Zfp511 Egr1 Tmie Lrrc28 Cited2 Agk Hsd17b12
Ddx18 Tcf21 Dusp1 Txnl1 Cdc123 Ap1s3 Amd1 Senp1 Gm15557 Celf6 Bmp2 Ralgps1 Dlg4 Map3k8 Slc29a4 Eef1b2 Elapor1 Syt1 Ifi30 Pea15a Tex12 Dnai3 Eif3l Mepce Ddx24
Mical3 Ssr4 Tdrd7 Hnrnph3 E030030I06Rik Pycr3 Hmgn1 Usp48 A1cf Cep85l Mia3 Bex1 Traj18 Nubp2 Baz2a App Calu Slamf1 Il11ra1 Gpn1 Rad17 Arhgef5 Sp3 Cblc Dnah10
Dpp4 Iglc2 Ndufab1 Hnrnpd Ajuba Ccdc116 Dnm2 Celsr1 Timm23 Stxbp5l Prdm6 Klhl36 Bnip2 Acot13 Ptpn1 Pls3 Ipo9 Aff4 Ap1g2 Ccne2 Crcp Chmp7 Wdr45 Pttg1 P3h3
Mdp1 Ubac1 Kremen1 2310034G01Rik Sell Trf Atp5mg Tm4sf4 Anapc15 Enpp4 Gpat2 Il23a Ugt2a3 Zfp146 Nanog 4930503L19Rik Ccdc163 Abcc1 Mphosph6 Tent5d Odad4 Arhgap22 Bmi1 Adam22 Impact
Chd8 Pinlyp Hira Man2a1 Fam187b Eri3 Cyb5d2 Pdia4 Marveld2 Gck Tmem170 Lmcd1 Mtco1 Nrxn1 Pon3 Rnf227 Zhx2 Josd2 Olfml3 Ndufc1 Cysrt1 Cenpe Fnta Iyd Nol12
Slc7a7 Sipa1 Cdiptos Lss Ppdpf Cdk5rap1 Phf6 Tiam1 Rnf14 Nudt19 Txnip Fancm Slc35g2 Lactb Or13e8 Pdzd2 Stom Ifngr2 Pgd Cib4 Zfp1008 St8sia3 Lrrc17 Fan1 Phyhipl
Akr1c20 Aldh9a1 Eif1 Rbm44 Tmem98 Nsg1 Mrpl9 Ift81 Gjc1 Psmb2 Tspan14 Crebrf Ppia Mgat4b Psme3 Pdia3 Tekt3 Memo1 Acta2 Tcstv2c Mapk10 Lgals12 Masp2 Psme4 Sox9
Pdp2 Npdc1 Hjurp Myo15a Tsc22d2 Lrrc39 Cntn2 Mrpl39 Slc25a26 Abcf1 Trp53inp2 Nfat5 Nudt4 Zranb1 Gm14326 Itpripl2 Nkain1 Pabpc4 Dynll2 Btbd2 Dhrs7b Champ1 Chrnb4 Hrh1 Dagla
Cabin1 Pinx1 Eif4g2 Flrt3 Pogz Ankrd42 Ccdc51 Ap1ar Tmem42 Taf10 Ahrr Zmynd11 Krt18 Dync2li1 H2bc27 Igfals Gsdmd Ndel1 Ikbkg Cd96 Rfng Gm8113 Nbl1 Kcnu1 Or5p52
Arhgap20 Eif3b Cd24a Arhgef2 Elp5 Or2a54 Bmyc Prkd1 Catsper2 Cradd Crhr2 Suz12 Hmx1 Lef1 Ccdc22 Fam110b Selenom Samd7 Dkk3 Strn Atp9b Tnip3 Pes1 Ift22 Preb
Eif4enif1 Zc3hav1l Pcgf6 Spmip8 Micos10 Cfap69 Degs1 D130052B06Rik Plscr1 Hoxb5 Bmp5 Bpifc Dmxl2 Itpr1 Eef1e1 Marf1 Gnl3 Atp2b2 Fam221a Mapk15 Vma22 Ccdc69 Selenbp2 Strc Tmem71
Pygm Apobr Cox11 Cfap157 Ugt2a2 Rora Cdk19 Septin3 Csn1s2a Filip1 Sirt2 Cept1 Dpy19l2 Ckmt1 Tmem181a Lrp8 Cnot12 Nup42 Gm17364 Pdgfra H13 Tst Rpsa Smg9 Nmi
Tmem270 Rnf138 Cnmd Jtb Cdh3 Wfdc15a Rab7b Elavl2 Nek8 Vgll4 Rcsd1 Galnt10 Mak Arl6 Spryd7 Slc39a9 Hmga1 Apbb3 Cnn2 C8a Ccdc102a Hsf3 Lonp2 Metap2 Junb
Efna1 Osbpl7 Pim3 Cadm4 Slc22a15 Zfp41 Npr3 Wdr38 Gm9758 Foxp4 Bmp1 Usp38 Cacna2d2 Rybp Cpt1b Ddb2 Hacd2 Kdm4d Trim34a Gabpb1 Psmd9 Nap1l1 Chp2 Slc23a3 Dynlrb2
Acad12 Ndufb7 Zbtb47 Mpp3 Sspn Sult2a8 Hes1 Pura Dgat2 Cad Mb21d2 Usp32 Myo1f Fam178b Mrpl19 Vhl Tmem19 Tnni1 Tnip2 Mlf2 Pnpla5 Gm10719 Cul9 Ythdf1 Arl15
Cdhr2 Cntrob Slc16a10 Pxt1 Kdm3a Plekhj1 Irak3 Atf4 Atp5if1 Zfp985 Abcb6 Kcnn4 Ppp3r1 Pnma1 Zc3h10 Or55b3 Gtf2a1 Ung 5730507C01Rik Arhgef16 Rtl5 Hdac8 A630001G21Rik 4933411G06Rik Isy1
Acsm3 Fam185a Ermap Pcp4 Tent4a Clgn Rnf41 Birc2 Szrd1 Cyp2j5 Oprm1 Sbk2 Zkscan5 Dync1i1 Cep126 Hoxc13 Ndufa13 Wdr12 Fgf23 Tspyl4 Klrd1 Rubcnl Rpl35a Map3k21 Isl2
Ntaq1 Slc40a1 Nup155 Scn2a Septin12 Dll3 9530068E07Rik Cmas Cdca8 Defb19 Slc9a6 Cttnbp2nl Or2v2 Svep1 Ifitm2 Hacd3 Gm9776 Oxsm Ppm1k Igsf3 2310009B15Rik Neil2 Rnf5 Zic1 Rcl1
Mmp19 Rab39b Ccdc137 Xiap Pex11b Stab1 Dusp6 Wnt8a Cdc42ep5 Bag3 Ccdc40 Fgfr1 Lrriq1 Gsr Btbd3 Nme5 Cnksr3 Pnliprp1 Sntb2 Rpusd4 Scube1 Scara5 Wfikkn2 Amy1 Msh4
Hcst Cyp24a1 Cfap263 Mon1a Rnh1 Fcgr4 Ninj1 Zfp319 Rit1 Gm43302 Ralgds Rad51c Ptgr3 Btbd16 Gm6871 Slc37a1 Ube2g2 Plac8l1 Adamts8 Cpm 6030469F06Rik Hsbp1 Cenpu Prkd3 Dtymk
Cse1l Ptp4a1 Dll1 Glb1 Plaat5 Clpb Cenpp Chfr Nt5c2 Tmem127 Sphk2 Rps23rg1 Bambi Atp13a3 Slk Stag2 Zfp663 Ndc1 Nova1 Tmem87b Akain1 Steap4 Atp8a1 Shc1 Brd8
Atp6v0a2 2310057M21Rik Sertad4 Dyrk1b Armh3 Pdcd6 Zbtb11 Plpp6 Fbxo48 Postn Cklf Ntmt1 Kcnk5 Terb2 Alkbh4 Gas2l1 Zfp334 Uba5 Lrrn1 Rbm5 Ppp1r14b Pcyt1b Tmem222 Dhtkd1 Nefl
Atg101 Stk39 Plagl1 Pdcd1lg2 Necap1 Lrpprc Tle2 Entrep1 Efcab9 Amotl1 Plec Coxfa4 Nkx2-3 Nck2 Ttll7 Zfp60 Dux Ppa1 Anks1 Nek3 Tcf15 Kcng2 Gtf2h3 Cfap251 P2ry1
Kdm3b Gpr45 Akt1 Psmd8 Hebp1 Coq4 Ivns1abp Btrc Epha5 Mbd6 H1f5 Lnx2 Map4k2 Snf8 Crtc3 Zfyve28 Sepsecs Mab21l4 Tmem229a Gm26566 Gm57858 Shisa3 Gm10837 Pram1 Morn5
Tnks Nucleolin Nras Rsph1 Aldh3a2 Tspyl3 Rnf4 Senp6 Lrrc32 Osgep Slfn8 Wdr91 Brca1 Ccdc88b Il7 Dnmt3a Mpzl3 Nim1k Btbd10 Zcchc9 Slc12a7 Lrrc23 Sp1 Oxr1 Mogs
Fam171a2 Zfp9 Treh Pkn1 Msrb2 Cilk1 S100a1 Ankrd46 Cabyr Csrnp3 Npepl1 Tln1 Elovl1 Abca8a Polrmt Afg3l1 Mthfr Fhl4 Faiml Brap Mob3b Trpm2 Zfp68 Lgi3 Ofcc1
Rasl12 4930444P10Rik Snx1 Plxna1 Dmrt3 Pip5kl1 Cgref1 Sft2d2 Ptges3 Gm20403 Prim2 Fabp5 Myl6b Ctss Stox1 Riok3 Atp5mk Fhip2b Srcap Cldn14 Cntf Kin Sugp2 Zfp449 Haus2
Magi1 Rhof Draxin Cdx1 Mks1 Ssx2ip Duoxa1 Taf6l Mdfi Il27ra Klhl40 Mlh1 Cd27 Amfr Ggta1 Fbxo7 Asb18 Hcrtr2 Phlpp2 Pon2 Lbh Sack1a Cdc34 Grb2 Usp5
Suclg2 Trdmt1 Mrps33 Ptpn23 Id4 Tcirg1 Srpx Hnrnpk Efna3 Or2i1 Efcab15 Pabpc6 Sh3bgrl2 Igkv2-109 Dock6 Or6b2b Antxr1 Stau1 Ccl6 Acin1 Foxf1 Gad2 Them7 Igkv10-95 Ttc22
5530401A14Rik Mitd1 Pex5 Mmp9 Vapa Tzmp1 Brca2 Sack1e Pstpip1 Smurf1 Adcy4 Herc1 Ino80 Lonrf2 Wdr93 Srebf1 Prmt3 Antxr2 Ptgfr Atp7b Stard5 Palb2 Flvcr2 Nkx6-3 Tlr9
Nipsnap3b Slc25a19 Kank4 Arhgef7 Mkrn2 Pfkm Timm50 Dnah7c Diaph3 Fes Mroh1 Serpinb6a Tmem41b Gm29609 Hnrnpa1 Myct1 Tsg101 Amt Bid Odf2l Stx11 Cmtm7 Chtf8 Kmt2d Plekhf1
Camk1 Tmprss4 Pkd2l1 Efna2 Mrpl52 Nscme3l Slc25a23 Isg20 Eif2ak1 Mob4 Plaur Tefm Gpr25 Gpank1 Lrrc75a Mcfd2 Aftph Patj Sntb1 Sncg Tmtc3 Evc2 Or9g8 Zfp943 Tusc3
Nudt7 Dnah7a Rfwd3 Fbxl22 Hamp2 Pla2g1b Evc Eaf1 Ubl4a Tmx1 Gab1 Sh2d1b1 Cd72 Cntln Cdkl4 Gtf2ird2 Nfkbib Adh4 Zfp169 Mcm2 Retsat Zfp141 Edem1 Asb15 Bmp6
Marchf4 Gpr141 Ang4 Cmtm3 Sult1a1 Cth Tnfrsf13c Gm10277 Dennd4c Mrps5 1700113H08Rik Tmem256 Cyc1 Il16 Lrpap1 Ccr9 Itpr2 Zfp560 Zdhhc6 Msl3l2 S1pr1 Ndufaf5 Calb1 Ccdc33 Nectin1
Zfp445 Fcho2 Dop1b Carf Ppip5k2 Gpatch2 Gm5617 Pom121l2 Fbxl5 Zc3h6 Dapk1 Synj2bp Agbl2 Col5a3 Slc60a2c Atg13 Ncoa6 Rngtt Abca13 Thoc1 Pcm1 Fzd5
